# RUNX1 (RUNX family transcription factor 1)

Organism: Homo sapiens
Source: ChEA3 tissue library, breast
Content: genes co-expressed with the factor in samples of this tissue

Co-expressed genes (300):
KIAA1217, FMNL3, CLCN6, DPF1, ZFP36L1, SIGLEC1, FGD2, SOX9, RP11-374M1.10, CD4, THBS2, TEX44, FKBP4P7, PRPF40B, SLC29A4P1, PAICSP2, LPP, CLIC6, GPHB5, APOBR, SUPT20HL1, OR13J1, RP11-340I6.5, CYCSP40, RP4-673D20.3,
OR2AG2, ADGRB2, RP11-320P11.1, RP11-767C4.1, CHCHD4P5, NYNRIN, RP11-336N8.2, RP11-497H16.7, RPL36AP33, RP11-158C21.2, CD300C, PHOX2A, ZACNP1, KCNV2, RP11-113D6.3, RP11-457P14.6, OR14K1, IFNA5, TRBV7-2, KRTAP9-12P, H1-7, HTR1A, IGHV3-54, OR10B1P, FTLP16,
AC016696.1, RP11-347H15.6, PRSS3P5, TOMM22P3, RPL30P6, TSEN15P3, RP11-12D5.3, SYF2P1, WBP1LP11, RPL12P40, CTBP2P3, AC114783.1, SLC6A18, TSEN2P1, RP11-788A1.1, SDHCP1, RP11-139E19.2, MYO1H, RPL12P45, RP4-620E11.5, KRTAP12-4, SLC22A11, PLA2R1, RP11-758I14.2, RP11-136I13.1,
OR5F2P, PITX3, RPL6P2, USP17L5, AC006326.3, FKBP4P8, RP5-1014O16.1, REM2, DDX17, RP11-643N23.2, CLIC4P3, SRRM4, PPY, RP1-144C9.2, OR7E97P, OR7A10, SLC66A2P1, DENND2B, TRBV11-3, RPL23AP3, TRGV5P, NAP1L4P2, CNN2P1, EGLN1P1, IL27,
KRTAP10-12, OR10H5, SOX21, RP6-29D12.2, RP11-350E12.5, STOML1, KRT3, SYNPO2, OR51A5P, JPH3, CFL1P8, GLRA4, PPP2R2B, CDH11, OR2J3, LCN8, MYBPC3, SETBP1, ACTL7A, RPL17P35, MTND4P8, PRM2, CD200, GEMIN8P3, OR6C75,
ARF1P3, PUM1, FRY, AUTS2, N4BP2L2, RP11-368M16.6, TRBV29OR9-2, TBX3, LETM1P2, HMGN2P21, GSTM2P1, OR6L1P, PSMA3P1, OR5M3, CYCSP44, RPL23AP83, KRT35, PRM3, OR7E154P, ERVW-2, AC005255.6, GK2, DEFT1P, RP11-832N8.1, SPATA31F3,
SUSD6, RP11-629P16.1, CFLAR, SLC5A11, SLC6A2, SMARCA2, TRBV10-3, RP11-566K19.8, LRRC3C, RP11-216M21.8, NTRK1, RP4-593M8.1, GAST, RP11-388E23.3, ARID1B, KRT18P14, MAGEE2, TMEM59L, OR2T35, SCN2B, ZNF662, SH3PXD2B, LPAR6, RP11-160N1.8, ASIP,
RP11-203F10.1, GS1-388B5.3, C20orf202, ZNRF4, YPEL4, FAM25BP, C1RL, ZNF655, ZNF264, RCC2P4, RP11-328P23.2, FARP1, MTMR3, IGHV1-24, GLI3, RPL12P18, MBL3P, MACF1, DNAH17, PLEKHG1, SLC25A5P9, OR1S2, SLX9P3, RPSAP65, MAPKAPK5P1,
ATP6V1E1P1, RP11-535I24.2, OR7H1P, CD40, TCF4, RP11-561N12.5, OR7E19P, TNP2, SLC25A6P1, RP11-1166P10.6, TMEM38A, AL356806.3, CTD-2571E19.3, RABGEF1, TARS2P1, SERPINA3, CLEC16A, ZSCAN1, C11orf87, SCRT1, MTUS1, ESPNL, RP11-639F1.3, TNFRSF8, MLLT1,
SHF, KANSL1, RP11-629O4.1, SLC25A47P1, KIR2DS4, CD68, SAGE3P, ZNF528, ASMT, OR9Q2, RP11-555K2.2, CTD-2195M18.2, RP11-613E4.4, GFOD3P, DIS3L2, SH3PXD2A, FTLP4, CDH16, RPL12P43, CEACAM1, RP11-146D12.5, COL8A2, NTN1, ANTXR1, DKKL1P1,
RBPMS, HIVEP3, MMP2, TMEM179, SHROOM4, HSD3BP1, CTD-2026D23.1, NHSL2, FIBIN, NKX6-1, RP4-635E18.9, BHLHE40, PALLD, CYP11B2, KLHL21, ERVFRD-3, RP1-319M7.2, MPV17L, SLC22A25, RPL23AP72, PPP1R12B, IKBKB, TEX26, HGSNAT, PHKG1P2,
CDV3P1, RP11-364M6.1, SIGLEC20P, RAB6B, SACK1F, TRIM66, AFF1, ZNF532, AC012354.8, FUT2, OR51V1, SLC28A3, STAT2, UPK3BP1, EVC, KIAA1671, BTG2, SOX8, AFDN, RPS17P8, TRIM60P19, OR8D2, RP5-1042K10.12, CTD-2021A8.2, HNRNPDLP4
